Disease: Dysthymic Disorder
Species: Homo sapiens
Database: DisGeNET, all sources
UMLS: C0013415
Class: Mental or Behavioral Dysfunction

Score 0.3 or more (6):
CRH, GAP43, IL1RN, MAOA, SLC6A4, NTRK2

Score below 0.1, mostly text-mined (6):
- CRY2 (cryptochrome circadian regulator 2)
- AVP (arginine vasopressin)
- BDNF (brain derived neurotrophic factor)
- CECR (cat eye syndrome chromosome region)
- COMT (catechol-O-methyltransferase)
- MDD1 (Major depressive disorder)
